Organism: Homo sapiens
Source: MSigDB 2026.2.Hs, GO biological process

Members (8):
ARF1 CLN3 GLTP NPC2 PLEKHA8 PLTP PSAP RFT1

Gene set: GOBP_GLYCOLIPID_TRANSPORT
glycolipid transport
Exact source: GO:0046836
